# Non ST segment elevation acute coronary syndrome

Organism: Homo sapiens
Source: DisGeNET, all sources
Class: Disease or Syndrome

Score below 0.1, mostly text-mined (12):
SERPINA5, PLA2G15, ACSS2, ACCS, APCS, CST3, SH2D1A, S100A1, GDF15, PDLIM5, EAF2, P2RY12

UMLS: C3160886
